Organism: Homo sapiens
Source: Harmonizome dataset PFOCR Pathway Figure Associations 2024
Set type: pathway
Association: protein-pathway associations extracted from figures in published literature
Measurement: association by literature curation

Genes (21):
CD19 TRADD RBL2 MYB FLNA MAX MTOR TSC2 MEF2C ENG DAXX FAS NLK BAD APP PTEN SYK TH TAB2 CD37 SRF

Set: PMC10949534__F10
KEGG pathway analysis: (A) PI3K-AKT signaling pathway and (B) MAPK signaling pathway (Pathway Figure Optical Character Recognition, )
Study: PMC10949534
Link: https://pfocr.wikipathways.org/figures/PMC10949534__F10.html
